TG(18:3(9Z,12Z,15Z)/20:4(8Z,11Z,14Z,17Z)/18:4(6Z,9Z,12Z,15Z))
Homo sapiens, Harmonizome dataset HMDB Metabolites of Enzymes

Link: http://www.hmdb.ca/metabolites/HMDB55324
Set type: metabolite
Association: protein-metabolite associations by manual literature curation
Measurement: association by literature curation

Genes (34):
APOE, APOB, CES1, APOA4, PNLIPRP2, APOA1, PNLIP, MTTP, CEL, CPT2, PNPLA4, P4HB, MOGAT1, LIPC, CD36, MOGAT2, LIPG, PLB1, PNPLA3, MGLL, MOGAT3, CPT1B, LIPA, APOC3, DGAT2,
SLC27A1, LPL, CETP, PNLIPRP1, APOA5, CPT1A, DGAT1, LIPF, LIPE
